# ataxia telangiectasia

Organism: Rattus norvegicus
Source: Alliance of Genome Resources disease annotations
Evidence codes: IEA electronic annotation; IMP mutant phenotype

An autosomal recessive cerebellar ataxia that is characterized by cerebellar ataxia, telangiectases, immune defects, and a predisposition to malignancy and that has material basis in homozygous or compound heterozygous mutation in the ATM gene on chromosome 11q22.

Associated genes (20):
- Atm (ATM serine/threonine kinase): implicated, IMP (Atm<em1Kyo>) PMID:28007901; IMP PMID:28007901 | implicated via orthology, IEA based on ATM (Hsa), Atm (Mmu), TEL1 (Sce), atm-1 (Cel), tefu (Dme)
- Atr (ATR checkpoint kinase): implicated via orthology, IEA based on MEC1 (Sce), mei-41 (Dme)
- Bak1 (BCL2-antagonist/killer 1): implicated via orthology, IEA based on BAK1 (Hsa)
- Bax (BCL2 associated X, apoptosis regulator): implicated via orthology, IEA based on BAX (Hsa)
- Bax-ps2 (BCL2-associated X protein, pseudogene 2): implicated via orthology, IEA based on BAX (Hsa)
- Bik (BCL2-interacting killer): implicated via orthology, IEA based on BIK (Hsa)
- Hdac4 (histone deacetylase 4): marker via orthology, IEA based on HDAC4 (Hsa)
- Hsc70-ps1 (heat shock cognate protein 70, pseudogene 1): implicated via orthology, IEA based on Hsc70-4 (Dme)
- Hspa1a (heat shock protein family A (Hsp70) member 1A): implicated via orthology, IEA based on Hsc70-4 (Dme)
- Hspa1b (heat shock protein family A (Hsp70) member 1B): implicated via orthology, IEA based on Hsc70-4 (Dme)
- Hspa1l (heat shock protein family A (Hsp70) member 1 like): implicated via orthology, IEA based on Hsc70-4 (Dme)
- Hspa2 (heat shock protein family A (Hsp70) member 2): implicated via orthology, IEA based on Hsc70-4 (Dme)
- Hspa8 (heat shock protein family A (Hsp70) member 8): implicated via orthology, IEA based on Hsc70-4 (Dme)
- Hspa8-ps23 (heat shock protein family A (Hsp70) member 8, pseudogene 23): implicated via orthology, IEA based on Hsc70-4 (Dme)
- Ifng (interferon gamma): implicated via orthology, IEA based on IFNG (Hsa)
- Il2 (interleukin 2): implicated via orthology, IEA based on IL2 (Hsa)
- Il6 (interleukin 6): marker via orthology, IEA based on IL6 (Hsa)
- Tp53 (tumor protein p53): implicated via orthology, IEA based on p53 (Dme)
- Tp63 (tumor protein p63): implicated via orthology, IEA based on p53 (Dme)
- Tp73 (tumor protein p73): implicated via orthology, IEA based on p53 (Dme)

Further genes annotated to more specific terms (4):
- Pnkp (polynucleotide kinase 3'-phosphatase)
- Mre11 (MRE11 double strand break repair nuclease)
- Pcna (proliferating cell nuclear antigen)
- Pik3r5 (phosphoinositide-3-kinase, regulatory subunit 5)

Identifier: DOID:12704
Synonyms: AT; AT1; ataxia telangiectasia syndrome; Boder-Sedgwick syndrome; cerebello-oculocutaneous telangiectasia; Louis-Bar syndrome
Parent terms: is a autosomal recessive cerebellar ataxia; is a telangiectasis; is a primary immunodeficiency disease; is a Neurocutaneous Syndromes; is a DNA Repair-Deficiency Disorders
Child terms with annotated genes: ataxia-oculomotor apraxia 3 (1); ataxia-oculomotor apraxia 4 (1); Ataxia Telangiectasia Like Disorder (2)
